Organism: Homo sapiens
Source: DisGeNET, all sources
Class: Disease or Syndrome

Score below 0.1, mostly text-mined (8):
- BTF3P11 (basic transcription factor 3 pseudogene 11)
- IL1A (interleukin 1 alpha)
- TNFRSF11B (TNF receptor superfamily member 11b)
- IL1B (interleukin 1 beta)
- IL1RN (interleukin 1 receptor antagonist)
- IRAK1 (interleukin 1 receptor associated kinase 1)
- VDR (vitamin D receptor)
- TNFRSF11A (TNF receptor superfamily member 11a)

Disease: Resorption of apex of tooth root
UMLS: C1290638
